Module: M15.100 Erythrocytes
Species: Homo sapiens
Database: BloodGen3 blood transcription modules
Module aggregate: A37
Method: co-expression across 16 blood transcriptome conditions

Genes (17):
CISD2 CMBL GYPE LOC253012 PCSK1N YPEL4 ARHGEF12 HBBP1 BBOF1 PLVAP SLC6A9 SPTB RHD FLCN TLCD4 GCAT TBCEL
